Organism: Mus musculus
Source: miEAA, NPInter mature

microRNAs (6):
mmu-miR-34a-5p mmu-miR-449b mmu-miR-34b-3p mmu-miR-449a-5p mmu-miR-34c-3p mmu-miR-449c-5p

microRNA set: Lyst
